PMC5831854-40478 2018 524 MOESM2 ESM.xlsx-down-regulated proteins-Gene Symbol
Homo sapiens, Enrichr library Rummagene signatures

Study: PMC5831854
Set type: gene sets mined from supplementary tables of open-access papers
Resource: https://rummagene.com/

Labelled down (226):
ABI1, ABLIM2, ACYP1, ADAP1, AHCYL1, AHCYL2, AP1M1, AP2A1, AP2A2, AP2M1, AP3D1, APOD, APOO, APPL1, ARFIP2, ARPC1A, ARPC2, ATP1A1, ATP1A2, ATP1A3, ATP1B1, ATP1B2, ATP5F1D, ATP5PB, ATP5PO,
ATP6AP1, ATP6V1G2, BCKDHA, BPNT1, CADM2, CADM3, CADM4, CAP2, CARMIL2, CCDC6, CD81, CDC42, CDK18, CEP41, CHCHD3, CHCHD6, CHL1, CLASP1, CLINT1, CLPTM1, CLTA, CNTFR, COPS6, COX5A, COX6B1,
CPLX2, CRAT, CTNND2, CYB5R1, CYC1, CYRIA, CYRIB, DCXR, DMTN, DNAJB2, DNAJC11, DNAJC5, DPP10, EEF2, EIF3J, EIF5, ELOB, EPB41L2, EPB41L3, EPN1, FABP3, FAM120A, FARSB, FSCN1, FYN,
G3BP2, GGCT, GIT1, GLIPR2, GLRX3, GLS, GLUL, GNAI1, GNAI2, GNAI3, GNL1, GPM6A, GRIA1, GRIA2, GRPEL1, HAGH, HEBP1, HMGB1, HNRNPAB, HNRNPDL, HPCAL4, HSD17B12, HSPA4L, ICAM5, INA,
IVD, LAMB2, LANCL1, LDHA, LSAMP, MAP2K1, MAP7D1, MAPRE3, MARK2, MECR, MGLL, MPC2, MT-ND3, MTCH1, MTCH2, MTX1, MTX2, NCAM1, NDRG1, NDRG2, NDUFA2, NDUFA7, NDUFAB1, NDUFS5, NDUFS8,
NECAB1, NECTIN1, NEFH, NIT2, NME1, NPTN, NUDT4, OGT, OMG, OPA1, OPALIN, OTUB1, PAK1, PCBP1, PCSK1N, PFDN2, PHACTR1, PHF24, PIP4K2B, PIP4K2C, PIP5K1C, PLP1, PLXNA1, PLXNA4, PPFIA2,
PPME1, PPP1CB, PPP2R5E, PRDX1, PRKACA, PRKACB, PRKCE, PRKCG, PRNP, PRPSAP1, PTPRZ1, PURB, RAB3GAP2, RAC1, RALA, RALB, RAP1GAP, RAP1GDS1, RDH11, RHOA, RHOC, RHOG, RPH3A, RPL13, RPL22,
RPL27, RPLP2, RPS20, RPSA, RPSA2, RTN3, RTN4, SCAI, SCCPDH, SDHA, SEPTIN4, SGTA, SHTN1, SIRPA, SIRT5, SLC16A1, SLC25A22, SLC25A3, SLC32A1, SLC6A1, SLK, SNAP25, SNCG, SPARCL1, SPTB,
SPTBN2, STK39, STOM, STX1A, SUCLA2, SUCLG1, SVIP, SYNGAP1, SYT12, TARDBP, TBCB, TECR, TF, TFG, THY1, TRIO, TTYH1, TUBAL3, UBE2M, UBQLN1, UCHL1, UQCRC1, VBP1, WARS1, YBX1,
YES1
